vacuolar morphology: abnormal
Nakaseomyces glabratus CBS 138, Candida Genome Database phenotype annotations

The size, shape, or appearance of the vacuole.

Genes whose perturbation gives this phenotype (2):
- VPS34 (phosphatidylinositol 3-kinase VPS34): null, haploid, classical genetics, enlarged vacuoles PMID:25223215
- VPS15 (ubiquitin-binding serine/threonine protein kinase VPS15): null, haploid, classical genetics, enlarged vacuoles PMID:25223215
